Organism: Homo sapiens
Source: Enrichr library DisGeNET
Set type: genes associated with a disease
Resource: https://www.disgenet.org

Genes (9):
ALDOB, CLCN5, ETFA, ETFB, ETFDH, OCRL, PMM2, RRM2B, SLC34A1

Gene list: Proximal tubulopathy
